SynGO 2024
Organism: Homo sapiens
Source: Enrichr
Each entry lists genes with a curated synaptic location or function.

APBA1, KCTD12, KCTD8, NAPA, SEPTIN9, VDAC1 (Presynaptic Active Zone Membrane (GO:0048787) CC)
KCNA1, KCNA2, KCNC4, KCND2, KCNK1 (Voltage-Gated Ion Channel Activity Involved In Regulation Of Postsynaptic Membrane Potential (GO:1905030) BP)
CACNA2D1, CNTN1, CNTN2, LSAMP, MARCKS, RAC1 (Anchored Component Of Postsynaptic Membrane (GO:0099025) CC)
APLP2, OPRD1, OPRM1, PPFIA1, PPP1R9B, SYNPO (Spine Apparatus (GO:0097444) CC)
KIF17, KIF3A, KIF3B, KIF5A, KIFAP3, SEPTIN9 (Anterograde Dendritic Transport Of Neurotransmitter Receptor Complex (GO:0098971) BP)
ITGB1, ITGB3, MMP9, RDX, ZDHHC2 (Regulation Of Postsynaptic Neurotransmitter Receptor Diffusion Trapping (GO:0150054) BP)
ADGRL3, CADM1, HSPA8, ITGB1, ITGB3, OPHN1, SYNGAP1 (Maintenance Of Postsynaptic Specialization Structure (GO:0098880) BP)
CCK, NPPA, NPY, NPY1R, NPY2R, NPY5R, PENK, VGF (Synaptic Signaling Via Neuropeptide (GO:0099538) BP)
ARF6, CSMD2, DGKZ, PRICKLE1, PRICKLE2, PSD (Maintenance Of Postsynaptic Density Structure (GO:0099562) BP)
GABBR1, GABRB1, KCTD12, KCTD16, KCTD8 (G Protein-Coupled Neurotransmitter Receptor Activity Involved In Regulation Of Presynaptic Membrane Potential (GO:0150047) BP)
ANKS1B, EEA1, INSYN1, INSYN2A, KCNK2, NOTCH1 (Postsynaptic Process Involved In Chemical Synaptic Transmission (GO:0099565) BP)
ADAM10, CAPN1, CAPN2, PSEN1, PSEN2 (Protein Catabolic Process At Postsynapse (GO:0140249) BP)
ADGRL2, ADGRL3, APBB1, CD2AP, FLNA, NBEA, PTPRS (Synapse Organization (GO:0050808) BP)
ADCYAP1, CCK, CRH, GHRL, HCRT, IGF1, PDYN, PENK (Neuronal Dense Core Vesicle Lumen (GO:0099013) CC)
CBLN1, CBLN2, CBLN4, IGSF21, NEO1, NRXN1, NRXN3 (Trans-Synaptic Signaling, Modulating Synaptic Transmission (GO:0099550) BP)
C1QL2, C1QL3, CSMD2, NPTX1, NRXN3, NTRK3 (Postsynaptic Density Assembly (GO:0097107) BP)
FGF22, IGSF11, NRXN3, PTPRD, PTPRS, WLS (Trans-Synaptic Signaling (GO:0099537) BP)
ACAN, BCAN, NCAN, SLIT2, TNC, TNR (Perisynaptic Extracellular Matrix (GO:0098966) CC)
ACTN1, DNM3, HOMER1, SEPTIN7, SPTBN2 (Structural Constituent Of Postsynapse (GO:0099186) BP)
AGRN, LAMA5, MMP9, SPARCL1, TNC (Extracellular Matrix Of Synaptic Cleft (GO:0098965) CC)
ABL2, BCAN, LNX1, PFN1, ROBO2, SLIT2, VEZT (Synapse Maturation (GO:0060074) BP)
STX12, STX6, STX7, VAMP4, VTI1A (Synaptic Vesicle To Endosome Fusion (GO:0016189) BP)
LRFN3, MAGI2, MAPK14, MDGA1, MDGA2, PCDH8, TAOK2 (Regulation Of Synaptic Membrane Adhesion (GO:0099179) BP)
CLTA, CLTB, CLTC, DNM1, DNM1L, PIP5K1C (Presynaptic Endocytic Zone Membrane (GO:0098835) CC)
CDH1, FBXO2, MDM2, NEDD4, RNF19A, USP8 (Regulation Of Protein Catabolic Process At Postsynapse, Modulating Synaptic Transmission (GO:0099576) BP)
CACNA1B, ERC1, ERC2, PRRT2, RIMBP2, RIMS1, RIMS2 (Regulation Of Calcium-Dependent Activation Of Synaptic Vesicle Fusion (GO:0150037) BP)
CTBP2, PPFIA3, RIMS1, RIMS2, VAMP2 (Synaptic Vesicle Docking (GO:0016081) BP)
C1QA, C1QB, C1QC, CTNNA2, CYTH1, SNAP25, STXBP1, STXBP5 (Extrinsic Component Of Presynaptic Membrane (GO:0098888) CC)
SLC17A5, SLC17A6, SLC17A7, SLC17A8, SLC18A2, SLC18A3, SLC32A1 (Synaptic Vesicle Neurotransmitter Loading (GO:0098700) BP)
ARL6IP5, DRD2, DRD3, FLOT1, SYNGR3 (Regulation Of Neurotransmitter Uptake (GO:0051580) BP)
ANXA1, CDH8, NPTN, RALA, RAP2A (Synaptic Membrane (GO:0097060) CC)
APPL1, GRN, L1CAM, PLXNA4, SEMA3A, SORT1 (Maintenance Of Synapse Structure (GO:0099558) BP)
DOC2A, DOC2B, SYT1, SYT2, SYT7, SYT9 (Calcium-Dependent Activation Of Synaptic Vesicle Fusion (GO:0099502) BP)
BSN, CTBP2, ERC1, ERC2, PCLO, RIMBP2, RIMS1, RIMS2 (Structural Constituent Of Active Zone (GO:0098882) BP)
AMPH, ITSN1, MYO6, PACSIN1, VPS35 (Presynaptic Endocytic Zone (GO:0098833) CC)
BRSK1, NAPA, OSBPL2, SEPTIN9, STXBP5, SYNGR3, SYP (Regulation Of Synaptic Vesicle Priming (GO:0010807) BP)
AAK1, ARFGAP3, CALM1, CALM2, CALM3, NECAP1 (Presynaptic Endocytosis (GO:0140238) BP)
ATG7, NSF, STXBP5, SYN1, SYN2, SYN3 (Synaptic Vesicle Cycle (GO:0099504) BP)
GRIP2, NCOA2, NSG1, RAB11A, RAB8A, SCRIB, VAMP4, VPS35 (Neurotransmitter Receptor Transport, Endosome To Postsynaptic Membrane (GO:0098887) BP)
CLSTN1, MAPK10, MYLK, RAB8A, SACM1L (Neurotransmitter Receptor Transport To Postsynaptic Membrane (GO:0098969) BP)
